Organism: Gallus gallus
Source: Gene Ontology annotations
Aspect: cellular component
Evidence codes: IBA biological aspect of ancestor; IEA electronic annotation; ISS sequence or structural similarity

Genes annotated directly (4):
- ZC3H12B (zinc finger CCCH-type containing 12B): is active in, IBA
- MOV10 (Mov10 RISC complex RNA helicase): located in, IEA; ISS
- FXR1 (FMR1 autosomal homolog 1): is active in, IEA | located in, IEA
- ZC3H12C (zinc finger CCCH-type containing 12C): is active in, IBA

Genes annotated directly: located in, IEA (33):
- A0A8V0ZNK1
- BTBD1 (BTB domain containing 1)
- BTBD2 (BTB domain containing 2)
- CDC42 (cell division cycle 42)
- DCP1A (decapping mRNA 1A)
- DCP2 (decapping mRNA 2)
- DDX6 (DEAD-box helicase 6)
- DYNC1I1 (dynein cytoplasmic 1 intermediate chain 1)
- EDC3 (enhancer of mRNA decapping 3)
- EDC4 (enhancer of mRNA decapping 4)
- EIF4ENIF1 (eukaryotic translation initiation factor 4E nuclear import factor 1)
- FMR1 (Fragile X messenger ribonucleoprotein 1)
- HNRNPU (heterogeneous nuclear ribonucleoprotein U)
- LSM14A (LSM14A, mRNA processing body assembly factor)
- PATL1 (PAT1 homolog 1, processing body mRNA decay factor)
- RAC1 (ras-related C3 botulinum toxin substrate 1 (rho family, small GTP binding protein Rac1))
- RBM20 (RNA binding motif protein 20)
- ROCK2 (Rho associated coiled-coil containing protein kinase 2)
- RPL6 (ribosomal protein L6)
- RPLP0 (ribosomal protein lateral stalk subunit P0)
- RPS6 (ribosomal protein S6)
- SERPINB1 (serpin family B member 1)
- SMG5 (SMG5, nonsense mediated mRNA decay factor)
- SNCAIP (synuclein alpha interacting protein)
- SQSTM1 (sequestosome 1)
- STAU1 (staufen double-stranded RNA binding protein 1)
- TDRD7 (tudor domain containing 7)
- TOP1 (DNA topoisomerase I)
- UPF1 (UPF1, RNA helicase and ATPase)
- YTHDF2 (YTH domain family, member 2)
- ZAR1 (zygote arrest 1)
- ZAR1L (zygote arrest 1-like)
- ZCCHC11 (zinc finger CCHC-type containing 11)

Genes annotated directly: is active in, IBA | located in, IEA (6):
ZC3H12D AGO1 AGO3 AGO4 ZC3H12A AGO2

Further genes annotated to more specific terms (104):
- A0A8V0YHR3
- AICDA (activation induced cytidine deaminase)
- ARC (activity regulated cytoskeleton associated protein)
- ASZ1 (ankyrin repeat, SAM and basic leucine zipper domain containing 1)
- ATXN2 (ataxin 2)
- C9orf72 (C9orf72-SMCR8 complex subunit homolog)
- CASC3 (cancer susceptibility candidate 3)
- CLOCK (clock circadian regulator)
- CNOT1 (CCR4-NOT transcription complex subunit 1)
- CNOT7 (CCR4-NOT transcription complex subunit 7)
- CNOT8 (CCR4-NOT transcription complex subunit 8)
- CNOT9 (CCR4-NOT transcription complex subunit 9)
- CSDE1 (cold shock domain containing E1)
- DAZAP2 (DAZ associated protein 2)
- DCP1B (decapping mRNA 1B)
- DCPS (decapping enzyme, scavenger)
- DDX1 (DEAD-box helicase 1)
- DDX19 (DEAD-box helicase 19)
- DDX25 (DEAD-box helicase 25)
- DDX3X (DEAD-box helicase 3X)
- DDX4 (DEAD-box helicase 4)
- DHX36 (DEAH-box helicase 36)
- DIS3L2 (DIS3 like 3'-5' exoribonuclease 2)
- DYRK3 (dual specificity tyrosine phosphorylation regulated kinase 3)
- EIF2S1 (eukaryotic translation initiation factor 2 subunit alpha)
- EIF3B (eukaryotic translation initiation factor 3 subunit B)
- EIF4E2 (eukaryotic translation initiation factor 4E family member 2)
- EIF4EBP2 (eukaryotic translation initiation factor 4E binding protein 2)
- EIF4G1 (eukaryotic translation initiation factor 4 gamma 1)
- G3BP1 (G3BP stress granule assembly factor 1)
- G3BP2 (G3BP stress granule assembly factor 2)
- GARRE1 (granule associated Rac and RHOG effector 1)
- GIGYF2 (GRB10 interacting GYF protein 2)
- GRB7 (growth factor receptor bound protein 7)
- HABP4 (hyaluronan binding protein 4)
- HECA (hdc homolog, cell cycle regulator)
- HELZ (helicase with zinc finger)
- HENMT1 (HEN methyltransferase 1)
- HIPK2 (homeodomain interacting protein kinase 2)
- IGF2BP1 (insulin like growth factor 2 mRNA binding protein 1)
- IGF2BP2 (insulin like growth factor 2 mRNA binding protein 2)
- IGF2BP3 (insulin like growth factor 2 mRNA binding protein 3)
- LARP1 (La ribonucleoprotein domain family member 1)
- LARP1B (La ribonucleoprotein domain family member 1B)
- LARP4B (La ribonucleoprotein domain family member 4B)
- LIMD1 (LIM domains containing 1)
- LIN28A (lin-28 homolog A)
- LOC121107539 (tudor and KH domain containing)
- LSM1 (LSM1 homolog, mRNA degradation associated)
- LSM10 (LSM10, U7 small nuclear RNA associated)
- LSM3 (LSM3 homolog, U6 small nuclear RNA and mRNA degradation associated)
- LSM4 (LSM4 homolog, U6 small nuclear RNA and mRNA degradation associated)
- LSM6 (LSM6 homolog, U6 small nuclear RNA and mRNA degradation associated)
- MAEL (maelstrom spermatogenic transposon silencer)
- MCRIP1 (MAPK regulated corepressor interacting protein 1)
- MCRIP2 (MAPK regulated corepressor interacting protein 2)
- MEX3A (mex-3 RNA binding family member A)
- MEX3B (mex-3 homolog B (C. elegans))
- NOCT (nocturnin)
- NUFIP2 (NUFIP2, FMR1 interacting protein 2)
- OGFOD1 (2-oxoglutarate and iron dependent oxygenase domain containing 1)
- PABPC1 (poly(A) binding protein cytoplasmic 1)
- PABPC1L (poly(A) binding protein cytoplasmic 1 like)
- PABPC4 (poly(A) binding protein cytoplasmic 4)
- PAN2 (PAN2 poly(A) specific ribonuclease subunit)
- PAN3 (poly(A) specific ribonuclease subunit PAN3)
- PATL2 (PAT1 homolog 2)
- PIWIL1 (piwi like RNA-mediated gene silencing 1)
- PKP1 (plakophilin 1)
- PNRC2 (proline rich nuclear receptor coactivator 2)
- PRKAA2 (protein kinase AMP-activated catalytic subunit alpha 2)
- PSMA2 (proteasome subunit alpha 2)
- PTBP1 (polypyrimidine tract binding protein 1)
- PUM1 (pumilio RNA binding family member 1)
- PUM2 (pumilio RNA binding family member 2)
- RBFOX1 (RNA binding fox-1 homolog 1)
- RBPMS (RNA binding protein, mRNA processing factor)
- RBPMS2 (RNA binding protein, mRNA processing factor 2)
- RC3H1 (ring finger and CCCH-type domains 1)
- RC3H2 (ring finger and CCCH-type domains 2)
- RNASE6 (ribonuclease A family member k6)
- RPTOR (regulatory associated protein of MTOR complex 1)
- SAMD4A (sterile alpha motif domain containing 4A)
- SMG1 (SMG1, nonsense mediated mRNA decay associated PI3K related kinase)
- SNRPGP15 (small nuclear ribonucleoprotein polypeptide G pseudogene 15)
- SSB (Sjogren syndrome antigen B)
- STAU2 (staufen double-stranded RNA binding protein 2)
- TARDBP (TAR DNA binding protein)
- TDRD1 (tudor domain containing 1)
- TDRD5 (tudor domain containing 5)
- TDRD9 (tudor domain containing 9)
- TDRKH (tudor and KH domain containing)
- TIA1 (TIA1 cytotoxic granule associated RNA binding protein)
- TIAL1 (TIA1 cytotoxic granule associated RNA binding protein like 1)
- TNRC6A (trinucleotide repeat containing 6A)
- TNRC6C (trinucleotide repeat containing 6C)
- TRIM25 (tripartite motif containing 25)
- TRIM71 (tripartite motif containing 71)
- UHMK1 (U2AF homology motif kinase 1)
- WTIP (WT1 interacting protein)
- YBX1 (Y-box binding protein 1)
- YTHDF3 (YTH N6-methyladenosine RNA binding protein 3)
- ZFAND1 (zinc finger AN1-type containing 1)
- ZNFX1 (zinc finger NFX1-type containing 1)

GO term: cytoplasmic ribonucleoprotein granule
A ribonucleoprotein granule located in the cytoplasm.
Identifier: GO:0036464
Parent terms: is a ribonucleoprotein granule; part of cytoplasm
Child terms with annotated genes: P-body (58); cytoplasmic stress granule (61); chromatoid body (7); P granule (15); cytoplasmic U snRNP body (1); neuronal ribonucleoprotein granule (4)
